# UACA

Organism: Homo sapiens
Source: miEAA, miRTarBase mature

microRNAs (13):
hsa-miR-15b-5p, hsa-miR-6504-3p, hsa-miR-619-5p, hsa-miR-192-5p, hsa-miR-215-5p, hsa-miR-7151-3p, hsa-miR-5089-5p, hsa-miR-4438, hsa-miR-6840-5p, hsa-miR-4707-5p, hsa-miR-940, hsa-miR-6506-5p, hsa-miR-6807-5p
